Organism: Homo sapiens
Source: Harmonizome dataset HMDB Metabolites of Enzymes
Set type: metabolite
Association: protein-metabolite associations by manual literature curation
Measurement: association by literature curation

Genes (14):
CHRM5, DRD2, HRH1, ADRA1B, HTR2C, CHRM1, CHRM4, DRD3, DRD4, CHRM3, DRD1, CYP1A2, HTR2A, CHRM2

Gene set: Olanzapine
A benzodiazepine that has formula C17H20N4S. (Chemical Entities of Biological Interest Ontology, CHEBI_7735)
Link: http://www.hmdb.ca/metabolites/HMDB05012
